# protein targeting (GO:0006605)

Organism: Danio rerio
Source: FishEnrichr library GO Biological Process 2018
Set type: genes annotated to a Gene Ontology biological process

Genes (51):
- agxtb (alanine--glyoxylate aminotransferase b)
- nherf1a (NHERF family PDZ scaffold protein 1a)
- vps41 (VPS41 subunit of HOPS complex)
- gdap1 (ganglioside induced differentiation associated protein 1)
- vps13a (vacuolar protein sorting 13 homolog A)
- atg4b (autophagy related 4B, cysteine peptidase)
- zdhhc7 (zDHHC palmitoyltransferase 7)
- zdhhc23b (zDHHC palmitoyltransferase 23b)
- zdhhc12a (zDHHC palmitoyltransferase 12a)
- zdhhc23a (zDHHC palmitoyltransferase 23a)
- zdhhc22 (zDHHC palmitoyltransferase 22)
- srpra (SRP receptor subunit alpha)
- zdhhc3b (zDHHC palmitoyltransferase 3b)
- zdhhc15a (zDHHC palmitoyltransferase 15a)
- golga7ba (golgin A7 family, member Ba)
- pik3r4 (phosphoinositide-3-kinase, regulatory subunit 4)
- trak2 (trafficking protein, kinesin binding 2)
- srp14 (signal recognition particle 14)
- atg4a (autophagy related 4A, cysteine peptidase)
- golga7bb (golgin A7 family, member Bb)
- exoc4 (exocyst complex component 4)
- zdhhc15b (zDHHC palmitoyltransferase 15b)
- vps13d (vacuolar protein sorting 13 homolog D)
- zdhhc12b (zDHHC palmitoyltransferase 12b)
- si:dkey-28e7
- gosr2 (golgi SNAP receptor complex member 2)
- zdhhc3a (zDHHC palmitoyltransferase 3a)
- zdhhc21 (zDHHC palmitoyltransferase 21)
- spcs3 (signal peptidase complex subunit 3)
- zdhhc18b (zDHHC palmitoyltransferase 18b)
- zdhhc6 (zDHHC palmitoyltransferase 6)
- spcs1 (signal peptidase complex subunit 1)
- zdhhc2 (zDHHC palmitoyltransferase 2)
- vti1a (vesicle transport through interaction with t-SNAREs 1A)
- vti1b (vesicle transport through interaction with t-SNAREs 1B)
- zdhhc4 (zDHHC palmitoyltransferase 4)
- zdhhc20b (zDHHC palmitoyltransferase 20b)
- gdap1l1 (ganglioside induced differentiation associated protein 1 like 1)
- zdhhc1 (zDHHC palmitoyltransferase 1)
- golga7 (golgin A7)
- pmm2 (phosphomannomutase 2)
- lonp2 (lon peptidase 2, peroxisomal)
- zdhhc9 (zDHHC palmitoyltransferase 9)
- zdhhc20a (zDHHC palmitoyltransferase 20a)
- spcs2 (signal peptidase complex subunit 2)
- zgc:77880 (zgc:77880)
- ap3d1 (adaptor related protein complex 3 subunit delta 1)
- zdhhc14 (zDHHC palmitoyltransferase 14)
- zdhhc24 (zDHHC palmitoyltransferase 24)
- vps13c (vacuolar protein sorting 13 homolog C)
- pex6 (peroxisomal biogenesis factor 6)
